Organism: Xenopus tropicalis
Source: Gene Ontology annotations
Aspect: biological process
Evidence codes: ISS sequence or structural similarity

Genes annotated directly (1):
- flcn (folliculin): acts upstream of or within, ISS

GO term: negative regulation of brown fat cell differentiation
Any process that stops, prevents or reduces the frequency, rate or extent of brown fat cell differentiation.
Identifier: GO:1903444
Synonyms: down regulation of brown adipocyte cell differentiation; down regulation of brown adipocyte differentiation; down regulation of brown fat cell differentiation; down-regulation of brown adipocyte cell differentiation; down-regulation of brown adipocyte differentiation; down-regulation of brown fat cell differentiation
Parent terms: is a negative regulation of fat cell differentiation; is a regulation of brown fat cell differentiation
Regulates: negatively regulates brown fat cell differentiation
